# mevalonic aciduria

Organism: Homo sapiens
Source: DISEASES (Jensen lab), knowledge channel; confidence from 1 to 5

A peroxisomal disease that is characterized by cortical atrophy, microcephaly, dysmorphic facies, muscular hypotonia and intellectual disability and has material basis in mutation in the MVK gene that results in deficiency of mevalonate kinase and impaired cholesterol. biosynthesis.

Genes annotated directly (3):
- MVK (mevalonate kinase): confidence 5, MedlinePlus
- SAA1 (serum amyloid A1): confidence 3, AmyCo
- SAA2 (serum amyloid A2): confidence 3, AmyCo

Identifier: DOID:0050452
Synonyms: DEFICIENCY OF MEVALONATE KINASE; HIDS; MEVA; mevalonate kinase deficiencies; mevalonate kinase deficiency; mevalonicaciduria
Parent terms: is a Hypergammaglobulinemia; is a Metabolic Brain Diseases, Inborn; is a Hereditary Autoinflammatory Diseases; is a peroxisomal disease
